CSF1-CSF1R complex (GO:1990682)
Homo sapiens, miEAA, GO Annotations indirect mature

microRNAs (26):
- hsa-miR-1207-5p
- hsa-miR-128-3p
- hsa-miR-130a-3p
- hsa-miR-130b-3p
- hsa-miR-148b-3p
- hsa-miR-152-3p
- hsa-miR-155-5p
- hsa-miR-184
- hsa-miR-185-5p
- hsa-miR-22-3p
- hsa-miR-30b-5p
- hsa-miR-30c-5p
- hsa-miR-3135b
- hsa-miR-335-5p
- hsa-miR-34a-5p
- hsa-miR-4306
- hsa-miR-4644
- hsa-miR-4693-3p
- hsa-miR-505-3p
- hsa-miR-5192
- hsa-miR-5580-5p
- hsa-miR-6894-5p
- hsa-miR-7154-3p
- hsa-miR-765
- hsa-miR-766-5p
- hsa-miR-7847-3p
